Organism: Candida albicans SC5314
Source: Gene Ontology annotations
Aspect: biological process
Evidence codes: IBA biological aspect of ancestor; IMP mutant phenotype

Genes annotated directly (3):
- CRP1 (Crp1p): involved in, IBA
- GRF10 (Grf10p): acts upstream of or within, IMP PMID:36966423
- CCC2 (Cu(2+)-transporting P-type ATPase): involved in, IBA

Further genes annotated to more specific terms (11):
SCO1, MAC1, CUP2, CCS1, ALS1, AMO1, GPA2, CUP1, CRD2, ALS3, CAALFM_C304360WA

GO term: copper ion homeostasis
Any process involved in the maintenance of an internal steady state of copper ions within an organism or cell.
Identifier: GO:0055070
Parent terms: is a monoatomic cation homeostasis; is a inorganic ion homeostasis
Child terms with annotated genes: intracellular copper ion homeostasis (12)
